# ehd1

Organism: Homo sapiens
Source: Harmonizome dataset GeneRIF Biological Term Annotations
Set type: biological term
Association: gene-biological term associations from literature-supported statements describing functions of genes
Measurement: association by literature curation

EH-domain containing 1. This gene belongs to a highly conserved gene family encoding EPS15 homology (EH) domain-containing proteins. The protein-binding EH domain was first noted in EPS15, a substrate for the epidermal growth factor receptor. The EH domain has been shown to be an important motif in proteins involved in protein-protein interactions and in intracellular sorting. The protein encoded by this gene is thought to play a role in the endocytosis of IGF1 receptors. Alternatively spliced transcript variants have been found for this gene. [provided by RefSeq, Sep 2013] (NCBI Entrez Gene Database, 10938)

Genes (13):
ANKFY1, CD59, EHD1, EHD3, EHD4, MICALL1, PLA2G4A, RAB8A, SLC2A4, SRC, TFRC, TGFB1, VPS26A
